GeneRIF Biological Term Annotations
Organism: Homo sapiens
Source: Harmonizome
Statements describing functions of genes distilled from biomedical publications

MYH10, MYH9 (blebbistatin; A pyrroloquinoline that is 1,2,3,3a-tetrahydro-H-pyrrolo[2,3-b]quinolin-4-one substituted by a hydroxy group at position 3a, a methyl group at position 6 and a phenyl group at position 1. It acts as an inhibitor of ATPase activity of non-muscle myosin II. (Chemical Entities of Biological Interest Ontology, CHEBI_75379))
DLX2, DLX5 (msx)
HES1, HEY1, SLCO2B1 (orange)
PDE11A, PDE8B (micronodular)
RND1, RND2, RND3, UBXN11 (socius)
CXCL1, CXCL13, IL1B, IL6, SELE, TNF (endometritis)
NEWENTRY, TNFSF13B, VIM (tii)
SCARF2, STAT1 (den)
PTGS1, PTGS2 (sc560)
HLA-A, HLA-B (a03)
FRAS1, FREM1, FREM2, GRIP1, ITGB1 (fraser)
ACTRT1, ACTRT2, AHCY, DDB1, DDB2, FLCN (nonmotile)
ANXA1, AQP5, CHRM3, FPR1, HLA-B, MIR146A (sjs)
AAAS, NDC1 (ndc1; NDC1 transmembrane nucleoporin.  (NCBI Entrez Gene Database, 55706))
MIR133A1, UCP2 (mir133a1)
FOXM1, MIR342 (mir3423p)
ACE, AGTR2 (puv)
BSPRY, SLC31A1, TRPV5, TRPV6 (bspry; B-box and SPRY domain containing.  (NCBI Entrez Gene Database, 54836))
AFP, ALPP, GPC3, LIN28A, SALL4 (extragonadal)
MSH2, MSH3, MSH6, PCNA, WRN (mutsbeta)
CD28, CD86, CIITA, EDN1, IFNG, IL2 (piii)
CLCN1, DMD, VEGFA (becker)
CDC25B, MAPK14, MAPKAPK2 (s249)
LAMC1, PTGDR2, PTGS1, PTGS2 (cyclooxygenases)
ITGA2, ITGB1 (p176)
CTNNB1, EGR1, EGR2, EGR3, FASLG, NCMAP (egr)
S1PR1, S1PR2, S1PR3, S1PR5, SPHK1, SPHK2 (s1p5)
PVALB, SLC12A3 (pvalb)
MIR369, MIR371A (mir371)
CRB1, MFRP, PRSS56, TMEM98 (nanophthalmos)
